PMC5517456-41598 2017 6288 MOESM3 ESM.xls-3-fold Up In MM-Unnamed 3
Homo sapiens, Enrichr library Rummagene signatures

Study: PMC5517456
Set type: gene sets mined from supplementary tables of open-access papers
Resource: https://rummagene.com/

Labelled up (48):
CAPNS1, MDP1, MPST, TOMM70, PTGR1, UBE2V2, YBX3, SKP1, RACK1, NAPA, AKR1C3, TWF1, XIRP2, SULT1A1, NIPAL2, SULT1A2, GGT5, DDX4, REST, SHPK, TENM1, TPRG1L, UTP14C, HNRNPM, PLEKHD1,
PRMT5, ANO1, UTP14A, AKR1C2, ATP6V1F, AKR1C1, ASS1, UBXN6, SPAST, FFAR2, KDM5B, SULT1A3, PDCD5, FBXL19, AKR1C4, NAPRT, SULT1A4, ABHD17C, RSPH14, PTGR2, CFAP43, ATP5MK, MYO18A
